Disease: Holoprosencephaly
Organism: Homo sapiens
Source: DisGeNET, curated associations
Class: Congenital Abnormality
UMLS: C0079541

Associated genes (17):
- GLI2 (GLI family zinc finger 2): score 0.70; CTD, GENOMICS_ENGLAND; 1 papers
- SHH (sonic hedgehog signaling molecule): score 0.70; CTD, GENOMICS_ENGLAND; 6 papers
- SIX3 (SIX homeobox 3): score 0.70; CTD, GENOMICS_ENGLAND; 1 papers
- TGIF1 (TGFB induced factor homeobox 1): score 0.70; CTD, GENOMICS_ENGLAND; 1 papers
- NODAL (nodal growth differentiation factor): score 0.62; CTD, GENOMICS_ENGLAND; 2 papers
- ZIC2 (Zic family zinc finger 2): score 0.50; GENOMICS_ENGLAND; 0 papers
- PTCH1 (patched 1): score 0.46; GENOMICS_ENGLAND; 0 papers
- CDON (cell adhesion associated, oncogene regulated): score 0.46; GENOMICS_ENGLAND; 1 papers
- FGF8 (fibroblast growth factor 8): score 0.45; GENOMICS_ENGLAND; 1 papers
- GAS1 (growth arrest specific 1): score 0.43; CTD; 1 papers
- DISP1 (dispatched RND transporter family member 1): score 0.43; GENOMICS_ENGLAND; 1 papers
- FOXH1 (forkhead box H1): score 0.42; GENOMICS_ENGLAND; 1 papers
- CRIPTO (cripto, EGF-CFC family member): score 0.40; CTD; 1 papers
- TWSG1 (twisted gastrulation BMP signaling modulator 1): score 0.32; CTD; 1 papers
- HPE1 (holoprosencephaly 1, alobar): score 0.31; GENOMICS_ENGLAND; 0 papers
- PPP1R12A (protein phosphatase 1 regulatory subunit 12A): score 0.30; GENOMICS_ENGLAND; 1 papers
- PSTPIP1 (proline-serine-threonine phosphatase interacting protein 1): score 0.30; GENOMICS_ENGLAND; 0 papers
